Organism: Homo sapiens
Source: Enrichr library GO Cellular Component 2026
Set type: genes annotated to a Gene Ontology cellular component
Resource: http://www.geneontology.org/

Genes (9):
- TMEM59 (transmembrane protein 59)
- SGMS1 (sphingomyelin synthase 1)
- GCC1 (GRIP and coiled-coil domain containing 1)
- YIPF1 (Yip1 domain family member 1)
- HID1 (HID1 domain containing)
- B4GALT1 (beta-1,4-galactosyltransferase 1)
- YIPF6 (Yip1 domain family member 6)
- ST3GAL1 (ST3 beta-galactoside alpha-2,3-sialyltransferase 1)
- YIPF2 (Yip1 domain family member 2)

Set: Golgi Trans Cisterna (GO:0000138)
